Gene set: TG(20:5(5Z,8Z,11Z,14Z,17Z)/22:1(13Z)/20:5(5Z,8Z,11Z,14Z,17Z))
Species: Homo sapiens
Database: Harmonizome dataset HMDB Metabolites of Enzymes
Link: http://www.hmdb.ca/metabolites/HMDB55737
Set type: metabolite
Association: protein-metabolite associations by manual literature curation
Measurement: association by literature curation

Genes (34):
- APOA1 (apolipoprotein A1)
- APOA4 (apolipoprotein A4)
- APOA5 (apolipoprotein A5)
- APOB (apolipoprotein B)
- APOC3 (apolipoprotein C3)
- APOE (apolipoprotein E)
- CD36 (CD36 molecule (CD36 blood group))
- CEL (carboxyl ester lipase)
- CES1 (carboxylesterase 1)
- CETP (cholesteryl ester transfer protein)
- CPT1A (carnitine palmitoyltransferase 1A)
- CPT1B (carnitine palmitoyltransferase 1B)
- CPT2 (carnitine palmitoyltransferase 2)
- DGAT1 (diacylglycerol O-acyltransferase 1)
- DGAT2 (diacylglycerol O-acyltransferase 2)
- LIPA (lipase A, lysosomal acid type)
- LIPC (lipase C, hepatic type)
- LIPE (lipase E, hormone sensitive type)
- LIPF (lipase F, gastric type)
- LIPG (lipase G, endothelial type)
- LPL (lipoprotein lipase)
- MGLL (monoglyceride lipase)
- MOGAT1 (monoacylglycerol O-acyltransferase 1)
- MOGAT2 (monoacylglycerol O-acyltransferase 2)
- MOGAT3 (monoacylglycerol O-acyltransferase 3)
- MTTP (microsomal triglyceride transfer protein)
- P4HB (prolyl 4-hydroxylase subunit beta)
- PLB1 (phospholipase B1)
- PNLIP (pancreatic lipase)
- PNLIPRP1 (pancreatic lipase related protein 1)
- PNLIPRP2 (pancreatic lipase related protein 2 (gene/pseudogene))
- PNPLA3 (patatin like domain 3, 1-acylglycerol-3-phosphate O-acyltransferase)
- PNPLA4 (patatin like domain 4, phospholipase and triacylglycerol lipase)
- SLC27A1 (solute carrier family 27 member 1)
